Compounds and their targets, Probes & Drugs
Organism: Homo sapiens

PD193540: SFN (stabiliser; covalent)
PD193541: SFN (stabiliser; covalent)
PD193587: SFN (stabiliser; covalent)
PD193588: SFN (stabiliser; covalent)
PD193589: SFN (stabiliser; covalent)
PD193618: SFN (stabiliser; covalent)
PD193664: SFN (stabiliser; covalent)
PD193666: SFN (stabiliser; covalent)
PD193699: SFN (stabiliser; covalent)
PD193700: SFN (stabiliser; covalent)
PD193701: SFN (stabiliser; covalent)
PD193703: SFN (stabiliser; covalent)
PD193724: SFN (stabiliser; covalent)
PD193830: SFN (stabiliser; covalent)
PD193831: SFN (stabiliser; covalent)
PD193834: SFN (stabiliser; covalent)
PD193835: SFN (stabiliser; covalent)
PD193865: SFN (stabiliser; covalent)
PD193867: SFN (stabiliser; covalent)
PD193868: SFN (stabiliser; covalent)
PD193869: SFN (stabiliser; covalent)
PD194189: SFN (stabiliser; covalent)
PD194240: SFN (stabiliser; covalent)
PD194242: SFN (stabiliser; covalent)
PD194243: SFN (stabiliser; covalent)
PD194244: SFN (stabiliser; covalent)
PD194265: SFN (stabiliser; covalent)
PD194266: SFN (stabiliser; covalent)
PD194296: SFN (stabiliser; covalent)
PD194329: SFN (stabiliser; covalent)
PD194330: SFN (stabiliser; covalent)
PD194337: SFN (stabiliser; covalent)
PD194338: SFN (stabiliser; covalent)
PD194340: SFN (stabiliser; covalent)
PD194342: SFN (stabiliser; covalent)
PD194435: SFN (stabiliser; covalent)
PD194437: SFN (stabiliser; covalent)
PD194438: SFN (stabiliser; covalent)
PD194442: SFN (stabiliser; covalent)
PD194447: SFN (stabiliser; covalent)
